synaptonemal complex (GO:0000795)
Caenorhabditis elegans, WormEnrichr library GO Cellular Component AutoRIF Predicted zscore

Set type: genes predicted for the term from their co-expression with genes already linked to it

Genes (200):
alg-5, ani-2, ari-1.4, asps-1, B0261.7, bath-2, bath-30, C06A5.8, C08F8.3, C13G5.2, C16C8.12, C17G10.1, C27D9.1, C28A5.1, C30G12.6, C50B6.3, C50E3.5, cas-2, cdc-25.1, cec-10, cep-1, cey-3, chl-1, clk-2, cpb-3,
cpg-4, cyb-2.2, D1044.6, daf-18, deps-1, dgtr-1, dna-2, dsb-2, duo-1, duo-3, egc-2, egg-3, ego-1, eri-1, exo-1, F07H5.10, F23D12.2, F26G1.1, F30F8.1, F41G3.6, F45F2.10, F46B6.5, F52B5.2, F52C6.2, F55A11.4,
F56C9.6, fbxa-206, fem-3, gei-14, gla-3, gld-3, gldi-5, glh-3, glp-1, gon-14, gon-4, H04D03.2, H31G24.3, har-2, herd-1, heri-1, him-3, hira-1, hop-1, hpo-40, hpr-17, hrde-1, hrpk-2, htp-3, icp-1,
ima-1, ima-2, ints-2, ints-7, inx-14, inx-22, isw-1, K09E3.7, K11H3.4, K12D12.5, klc-1, klp-19, let-99, lex-1, lotr-1, M01F1.8, mbtr-1, meg-4, memi-1, memi-2, memi-3, mex-5, mex-6, mina-1, mip-1,
mip-2, mre-11, msh-2, msh-6, mut-7, nefr-1, nemp-1, nfx-1, nmy-2, nos-1, npp-10, ntl-2.2, oma-2, oops-1, orc-1, orc-4, pash-1, pgap-1, pgl-2, pid-5, plk-1, plk-2, pold-1, polq-1, puf-11,
puf-5, puf-6, puf-7, puf-8, R06C7.2, R07B7.2, R119.1, rad-51, rad-54.L, rcor-1, rev-3, rga-3, rmh-1, rnp-8, rpap-2, rtel-1, samp-1, scc-1, sep-1, set-24, skr-17, slfl-3, smc-5, smc-6, snpc-1.2,
snpc-4, spd-2, spd-5, spn-4, sqv-5, such-1, sun-1, syp-5, T05F1.2, T07C4.3, T12C9.7, T13F2.6, T22D1.5, T24D1.2, T26A5.2, tbc-2, tbcd-1, tbp-1, tcab-1, tdpt-1, tim-1, trcs-1, ufd-3, usip-1, W03C9.2,
W05F2.6, W06B4.1, wago-1, wago-4, wdr-5.3, wee-1.3, wrn-1, xnd-1, xpf-1, Y110A7A.15, Y14H12B.2, Y18D10A.11, Y24F12A.1, Y43E12A.3, Y57A10A.5, ythc-2, zif-1, zim-3, zipt-7.1, ZK616.5, ZK973.1, ztf-1, ztf-8, zwl-1, zyg-11
